# sensory perception of umami taste

Organism: Macaca mulatta
Source: Gene Ontology annotations
Aspect: biological process
Evidence codes: IBA biological aspect of ancestor; IEA electronic annotation

The series of events required to receive an umami taste stimulus, convert it to a molecular signal, and recognize and characterize the signal. Umami taste is the savory taste of meats and other foods that are rich in glutamates. This is a neurological process.

Genes annotated directly (4):
- CALHM1 (calcium homeostasis modulator 1): involved in, IEA
- RGS21 (regulator of G protein signaling 21): involved in, IEA
- TAS1R1 (taste 1 receptor member 1): involved in, IBA; IEA
- TAS1R3 (taste 1 receptor member 3): involved in, IBA; IEA

Identifier: GO:0050917
Synonyms: umami taste perception
Parent terms: is a sensory perception of taste
